Relations of Homo sapiens LYG2 in MSigDB transcription factor motif sets, through Pathway Commons

LYG2 has its expression controlled by ESRRA; LEF1; LHX3; TCF3; ZEB1.